regulation of shoot apical meristem development
Arabidopsis thaliana, Gene Ontology annotations

Any process that modulates the frequency, rate or extent of shoot apical meristem development.

Identifier: GO:1902183
Synonyms: regulation of SAM development
Parent terms: is a regulation of meristem development
Regulates: regulates shoot apical meristem development
Child terms with annotated genes: negative regulation of shoot apical meristem development (1); positive regulation of shoot apical meristem development (1)
Aspect: biological process
Evidence codes: IBA biological aspect of ancestor; IMP mutant phenotype

Genes annotated directly (8):
- AFO (Plant-specific transcription factor YABBY family protein): involved in, IMP PMID:19837869; IBA
- AGO10 (Stabilizer of iron transporter SufD / Polynucleotidyl transferase): acts upstream of or within, IMP PMID:21496644
- AT5G20740 (Plant invertase/pectin methylesterase inhibitor superfamily protein): involved in, IMP PMID:19097903
- AT5G65000 (Nucleotide-sugar transporter family protein): acts upstream of or within, IMP PMID:25535363
- LUG (transcriptional corepressor LEUNIG): involved in, IMP PMID:19837869
- LUH (LEUNIG-like protein): involved in, IMP PMID:19837869; IBA
- YAB3 (Plant-specific transcription factor YABBY family protein): involved in, IMP PMID:19837869; IBA
- YAB5 (plant-specific transcription factor YABBY family protein): involved in, IMP PMID:19837869

Further genes annotated to more specific terms (2):
RGD3 RID3
